Organism: Caenorhabditis elegans
Source: TransmiR v3, ChIP-seq

Level 1: binding at a predicted promoter (2):
- cel-mir-239a
- cel-mir-249

Transcription factor: smc-4 (Structural maintenance of chromosomes protein 4)
